Relations of Homo sapiens HBS1L in curated interaction databases, through Pathway Commons

HBS1L interacts with AIFM1 (BioGRID) [PMID 33961781]; APEX1 (BioGRID) [PMID 28986522]; APP (BioGRID) [PMID 21832049]; ARIH1 (BioGRID) [PMID 27565346]; BICD2 (BioGRID) [PMID 28718761]; BRD7 (BioGRID) [PMID 30940648]; C11orf87 (BioGRID) [PMID 33961781]; C1orf35 (BioGRID) [PMID 33961781]; C9orf78 (BioGRID) [PMID 35241646]; CACNG2 (IntAct/BioGRID) [PMID 26186194, 28514442, 33961781]; CCDC85A (BioGRID) [PMID 33961781]; CCNF (BioGRID) [PMID 36114006]; CD6 (BioGRID) [PMID 33961781]; CDC5L (IntAct) [PMID 20467437]; CEP19 (IntAct/BioGRID) [PMID 26638075]; CFTR (IntAct) [PMID 36012204]; CHERP (HPRD) [PMID 12234937]; COPS5 (BioGRID) [PMID 31950832]; CPLX1 (BioGRID) [PMID 22939629]; CUL3 (IntAct/BioGRID) [PMID 21145461]; CXCR4 (BioGRID) [PMID 33961781]; DDRGK1 (BioGRID) [PMID 32807901]; DHX15 (HPRD) [PMID 12234937]; DIS3L (IntAct/BioGRID) [PMID 20531386, 24981860, 26496610, 33961781]; DNAJA2 (BioGRID) [PMID 33961781].
HBS1L interacts with DNAJC8 (HPRD) [PMID 12234937]; DTYMK (BioGRID) [PMID 33961781]; EFTUD2 (BioGRID) [PMID 28515276]; EGLN3 (BioGRID) [PMID 26972000]; EIF1AD (IntAct/BioGRID) [PMID 28514442, 33961781]; EIF2S3 (BioGRID) [PMID 26344197]; EIF4E2 (BioGRID) [PMID 24981860]; EP300 (BioGRID) [PMID 33742100]; EPB41L5 (BioGRID) [PMID 33961781]; ESR1 (IntAct/BioGRID) [PMID 31527615]; EXOSC1 (IntAct/BioGRID) [PMID 24981860, 27345150, 28514442, 33961781]; EXOSC10 (BioGRID) [PMID 24981860]; EXOSC2 (BioGRID) [PMID 24981860, 33961781]; EXOSC3 (IntAct/BioGRID) [PMID 24981860, 26186194, 27345150, 28514442, 33961781]; EXOSC4 (BioGRID) [PMID 24981860, 27345150, 33961781]; EXOSC5 (IntAct/BioGRID) [PMID 24981860, 27345150, 33961781]; EXOSC6 (BioGRID) [PMID 24981860, 27345150]; EXOSC7 (IntAct/BioGRID) [PMID 26186194, 27345150, 28514442, 33961781]; EXOSC8 (IntAct/BioGRID) [PMID 26186194, 27345150, 28514442, 33961781]; EXOSC9 (IntAct/BioGRID) [PMID 24981860, 26496610, 27345150]; FAM133A (BioGRID) [PMID 33961781]; FAM90A1 (IntAct) [PMID 35016035]; FANCI (BioGRID) [PMID 22863883]; FAS (BioGRID) [PMID 34917906]; FAXC (BioGRID) [PMID 33961781].
HBS1L interacts with GCHFR (IntAct/BioGRID) [PMID 28514442, 33961781]; GIGYF2 (BioGRID) [PMID 24981860]; GOPC (BioGRID) [PMID 33961781]; GPX1 (BioGRID) [PMID 33961781]; GSK3A (BioGRID) [PMID 36779422]; GSK3B (BioGRID) [PMID 36779422]; HECTD1 (BioGRID) [PMID 29511261]; HIF1AN (IntAct/BioGRID) [PMID 26972000]; HNF4A (BIND) [PMID 14988562]; HOOK3 (BioGRID) [PMID 28718761]; HS1BP3 (BioGRID) [PMID 33961781]; HSPD1 (HPRD) [PMID 12234937]; HTT (BioGRID) [PMID 12417652]; IFITM3 (HPRD) [PMID 12234937]; INS (BioGRID) [PMID 32457219]; ISCA2 (BioGRID) [PMID 33961781]; ISOC2 (IntAct/BioGRID) [PMID 28514442, 33961781]; JMJD6 (IntAct/BioGRID) [PMID 28514442, 33961781]; KIFBP (HPRD) [PMID 16189514]; LAMP3 (IntAct/BioGRID) [PMID 28514442, 33961781]; LIN9 (IntAct/BioGRID) [PMID 28514442, 33961781]; LIPA (BioGRID) [PMID 33961781]; LYN (BioGRID) [PMID 23503679]; MAP3K1 (BioGRID) [PMID 25260751]; MPHOSPH6 (BioGRID) [PMID 24981860].
HBS1L interacts with MSX2 (IntAct/BioGRID) [PMID 26186194, 28514442, 33961781]; MTREX (BioGRID) [PMID 24981860]; MYC (BioGRID) [PMID 29467282]; NBR1 (BioGRID) [PMID 33226137, 33545068]; NR2C2 (BioGRID) [PMID 30463901]; NRG1 (HPRD) [PMID 12234937]; NTRK1 (BioGRID) [PMID 25921289]; PELO (IntAct/BioGRID) [PMID 25416956, 31515488, 32296183]; PHF5A (HPRD) [PMID 12234937]; PIAS4 (BioGRID) [PMID 33961781]; PIPSL (BioGRID) [PMID 33961781]; PML (BioGRID) [PMID 34795231]; PRKN (BioGRID) [PMID 35256949, 35509820]; PRPS2 (BioGRID) [PMID 33961781]; PSIP1 (BioGRID) [PMID 35831314]; PTGES3 (BioGRID) [PMID 33961781]; RAB39B (IntAct/BioGRID) [PMID 28514442, 33961781]; RBM17 (HPRD) [PMID 12234937]; RBM7 (BioGRID) [PMID 24981860]; RECQL4 (BioGRID) [PMID 29229926]; RICTOR (BioGRID) [PMID 35973513]; RPS16 (BioGRID) [PMID 35271311]; RPS20 (BioGRID) [PMID 26344197, 34079125]; RPS5 (BioGRID) [PMID 26344197]; SF3A1 (HPRD) [PMID 12234937].
HBS1L interacts with SF3A2 (HPRD) [PMID 12234937]; SF3B1 (HPRD) [PMID 12234937]; SF3B3 (HPRD) [PMID 12234937]; SF3B4 (HPRD) [PMID 12234937]; SF3B5 (HPRD) [PMID 12234937]; SF3B6 (HPRD) [PMID 12234937]; SIRT6 (BioGRID) [PMID 34244565]; SLC31A1 (BioGRID) [PMID 33961781]; SMNDC1 (HPRD) [PMID 12234937]; SNCA (BioGRID) [PMID 36634849]; SNRPA1 (HPRD) [PMID 12234937]; SNRPB (HPRD) [PMID 12234937]; SNRPB2 (HPRD) [PMID 12234937]; SNRPD1 (HPRD) [PMID 12234937]; SNRPD2 (HPRD) [PMID 12234937]; SNRPD3 (HPRD) [PMID 12234937]; SNRPE (HPRD) [PMID 12234937]; SNRPG (HPRD) [PMID 12234937]; SNW1 (IntAct) [PMID 20467437]; SPDYE4 (IntAct) [PMID 35016035]; SRPK1 (IntAct/BioGRID) [PMID 23602568]; SRPK2 (IntAct/BioGRID) [PMID 23602568]; SRSF1 (HPRD) [PMID 12234937]; STAU1 (BioGRID) [PMID 30948266]; STK25 (IntAct/BioGRID) [PMID 26186194, 28514442, 33961781].
HBS1L interacts with SURF6 (BioGRID) [PMID 33961781]; SWSAP1 (IntAct) [PMID 31665741]; TAF1 (BIND) [PMID 12808131]; TIPARP (BioGRID) [PMID 35439318]; TP53 (BioGRID) [PMID 32807901]; TRAP1 (HPRD) [PMID 12234937]; TRIM67 (BioGRID) [PMID 36215168]; TULP3 (BioGRID) [PMID 33187986]; U2SURP (HPRD) [PMID 12234937]; UBA1 (IntAct) [PMID 25260751]; UBE2G2 (IntAct/BioGRID) [PMID 21988832]; UBE2N (IntAct) [PMID 25260751]; UBE2V1 (IntAct) [PMID 25260751]; UHRF1 (IntAct/BioGRID) [PMID 28514442]; ULK2 (IntAct) [PMID 20562859]; XPO1 (BioGRID) [PMID 26673895]; ZCCHC8 (BioGRID) [PMID 24981860]; ZRANB1 (BioGRID) [PMID 35944360].